Compound: Kinome_2538
Species: Homo sapiens
Database: DSigDB
Evidence: kinase inhibitor profiling, Roche panel

Targets (1):
- FLT3 (fms related receptor tyrosine kinase 3): Ki 10.0 nM
